normal growth on proline nitrogen source
Schizosaccharomyces pombe, PomBase single-locus phenotype annotations

A vegetative cell population growth phenotype in which cells grow normally (i.e. indistinguishably from wild type) in a medium containing L-proline as the nitrogen source.

Identifier: FYPO:0000243
Synonyms: normal cell population growth on proline nitrogen source; normal vegetative cell population growth on proline nitrogen source
Parent terms: is a normal vegetative cell population growth

Genes whose perturbation gives this phenotype (4):
- hat1 (histone acetyltransferase Hat1): hat1delta (deletion, cell growth assay) PMID:20404084
- oca2 (serine/threonine protein kinase Oca2): oca2delta (deletion, cell growth assay) PMID:20404084
- cha4 (transcription factor Cha4): cha4delta (deletion, cell growth assay) PMID:20404084
- fep1 (Fe-sensing transcription factor Fep1): fep1delta (deletion, cell growth assay) PMID:26152587
